Gene list: geldanamycin
Species: Homo sapiens
Database: Harmonizome dataset GeneRIF Biological Term Annotations
Description: A 19-membered macrocyle incorporating a benzoquinone ring and a lactam functionality. it is an ansamycin antibiotic and thus shows antimicrobial activity against many gram-positive and some gram-negative bacteria. (Chemical Entities of Biological Interest Ontology, CHEBI_5292)
Set type: biological term
Association: gene-biological term associations from literature-supported statements describing functions of genes
Measurement: association by literature curation

Genes (15):
CHEK1, ERBB2, GRK2, HRAS, HSP90AA1, HSP90B1, HSPD1, MAP3K11, NFKB1, PCNA, RB1, RELB, STUB1, TNK2, TP53
